Organism: Homo sapiens
Source: Probes & Drugs

Targets (10):
- FBP1 (fructose-bisphosphatase 1): biochemical pActivity 5.65; cellular pActivity 5.7
- FBP2 (fructose-bisphosphatase 2): inhibitor
- GPR17 (G protein-coupled receptor 17): cellular pActivity 6.56
- GRIN1 (glutamate ionotropic receptor NMDA type subunit 1): biochemical pActivity 6.85
- GRIN2A (glutamate ionotropic receptor NMDA type subunit 2A): biochemical pActivity 6.85
- GRIN2B (glutamate ionotropic receptor NMDA type subunit 2B): biochemical pActivity 6.85
- GRIN2C (glutamate ionotropic receptor NMDA type subunit 2C): biochemical pActivity 6.85
- GRIN2D (glutamate ionotropic receptor NMDA type subunit 2D): biochemical pActivity 6.85
- GRIN3A (glutamate ionotropic receptor NMDA type subunit 3A): biochemical pActivity 6.85
- GRIN3B (glutamate ionotropic receptor NMDA type subunit 3B): biochemical pActivity 6.85

Compound: MDL-29951
